# positive regulation of autophagosome maturation

Organism: Homo sapiens
Source: Harmonizome dataset GO Biological Process Annotations 2023
Set type: biological process
Association: gene-biological process associations from curated gene annotations
Measurement: association by literature curation

Genes (7):
CALCOCO2, ADRB2, UVRAG, IRGM, TOM1, SMCR8, FYCO1

Link: http://amigo.geneontology.org/amigo/term/GO_1901098
